Organism: Mus musculus
Source: Gene Ontology annotations
Aspect: biological process
Evidence codes: IEA electronic annotation; IGI genetic interaction; IMP mutant phenotype; ISO sequence orthology; ISS sequence or structural similarity

Genes annotated directly (10):
- Ada (adenosine deaminase): acts upstream of or within, IMP (positively regulates alpha-beta T cell differentiation) PMID:11067867; IMP (positively regulates alpha-beta T cell differentiation) PMID:12163459; IMP (positively regulates alpha-beta T cell differentiation) PMID:16670300
- Gli3 (GLI-Kruppel family member GLI3): involved in, IMP PMID:15855276
- Ihh (Indian hedgehog): involved in, IMP PMID:19109233
- Itpkb (inositol 1,4,5-trisphosphate 3-kinase B): acts upstream of or within, IMP PMID:15064401
- Nkap (NFKB activating protein): involved in, ISS; IEA; ISO
- Pnp (purine-nucleoside phosphorylase): acts upstream of or within, IMP (positively regulates alpha-beta T cell differentiation) PMID:10859343; IMP (positively regulates alpha-beta T cell differentiation) PMID:16964310; IMP (occurs in thymus; positively regulates alpha-beta T cell differentiation) PMID:9122228; ISO
- Rhoa (ras homolog family member A): involved in, IMP PMID:25398325
- Shh (sonic hedgehog signaling molecule): involved in, IMP PMID:14764698
- Syk (spleen tyrosine kinase): acts upstream of or within, IGI with Zap70 PMID:9275205 | involved in, IEA
- Zap70 (zeta-chain (TCR) associated protein kinase): acts upstream of or within, IMP (occurs in spleen; positively regulates alpha-beta T cell differentiation) PMID:7630421; IMP (occurs in thymus; positively regulates alpha-beta T cell differentiation) PMID:7630421; IMP (positively regulates alpha-beta T cell differentiation) PMID:9208839; IGI with Syk (positively regulates alpha-beta T cell differentiation) PMID:9275205 | involved in, IEA

Further genes annotated to more specific terms (44):
Anxa1 Ap3b1 Ap3d1 Brd2 Brd4 Cbfb Ccl19 Ccr2 Ccr7 Cd1d1 Cd83 Ep300 Foxp3 Gimap3 Gimap5 Gpr65 Hlx Ikzf1 Il18 Il23a Il2rg Il4ra Il6 Irf1 Klhl25
Malt1 Mir326 Nckap1l Nfkbid Nfkbiz Nlrp3 Opa1 Prkcz Rara Ripk2 Runx1 Runx3 Sash3 Shb Socs1 Socs5 Tgfbr2 Tnfsf4 Zbtb7b

GO term: positive regulation of alpha-beta T cell differentiation
Any process that activates or increases the frequency, rate or extent of alpha-beta T cell differentiation.
Identifier: GO:0046638
Synonyms: positive regulation of alpha-beta T lymphocyte differentiation; positive regulation of alpha-beta T-cell differentiation; positive regulation of alpha-beta T-lymphocyte differentiation; up regulation of alpha-beta T cell differentiation; up-regulation of alpha-beta T cell differentiation; upregulation of alpha-beta T cell differentiation
Parent terms: is a positive regulation of T cell differentiation; is a positive regulation of alpha-beta T cell activation; is a regulation of alpha-beta T cell differentiation
Regulates: positively regulates alpha-beta T cell differentiation
Child terms with annotated genes: positive regulation of CD4-positive, alpha-beta T cell differentiation (37); positive regulation of CD8-positive, alpha-beta T cell differentiation (4); positive regulation of NK T cell differentiation (5)
